Taeniasis
Homo sapiens, Harmonizome dataset DISEASES Text-mining Gene-Disease Association Evidence Scores 2025

A parasitic helminthiasis infectious disease that has_material_basis_in Taenia solium or has_material_basis_in Taenia saginata, which are transmitted_by ingestion of undercooked contaminated meat. (Human Disease Ontology, DOID_0050596)

Set type: disease
Association: gene-disease associations from automated text-mining of biomedical literature
Measurement: association by text-mining

Genes (128):
- IL4 (interleukin 4)
- IFNG (interferon gamma)
- IL10 (interleukin 10)
- CD4 (CD4 molecule)
- CES2 (carboxylesterase 2)
- ERVW-1 (endogenous retrovirus group W member 1, envelope)
- TXNRD3 (thioredoxin reductase 3)
- IL5 (interleukin 5)
- CTSL (cathepsin L)
- IL6 (interleukin 6)
- IL13 (interleukin 13)
- TNF (tumor necrosis factor)
- CES1 (carboxylesterase 1)
- CD8A (CD8 subunit alpha)
- ALB (albumin)
- IL2 (interleukin 2)
- TLR4 (toll like receptor 4)
- IL1B (interleukin 1 beta)
- TAC1 (tachykinin precursor 1)
- ANXA8 (annexin A8)
- PXDN (peroxidasin)
- PXDNL (peroxidasin like)
- SH3GLB1 (SH3 domain containing GRB2 like, endophilin B1)
- TACR1 (tachykinin receptor 1)
- CRP (C-reactive protein)
- STAT6 (signal transducer and activator of transcription 6)
- TLR2 (toll like receptor 2)
- SLCO6A1 (solute carrier organic anion transporter family member 6A1)
- ARG1 (arginase 1)
- GPN2 (GPN-loop GTPase 2)
- CALR (calreticulin)
- TGFB1 (transforming growth factor beta 1)
- PHYKPL (5-phosphohydroxy-L-lysine phospho-lyase)
- LMOD1 (leiomodin 1)
- LRRFIP2 (LRR binding FLII interacting protein 2)
- FOXP3 (forkhead box P3)
- PDCD1LG2 (programmed cell death 1 ligand 2)
- IL17A (interleukin 17A)
- TLR1 (toll like receptor 1)
- SHCBP1L (SHC binding and spindle associated 1 like)
- SLC20A2 (solute carrier family 20 member 2)
- IL4R (interleukin 4 receptor)
- RRAGB (Ras related GTP binding B)
- SCN1A (sodium voltage-gated channel alpha subunit 1)
- TPI1 (triosephosphate isomerase 1)
- CCL2 (C-C motif chemokine ligand 2)
- FEZ2 (fasciculation and elongation protein zeta 2)
- MMP9 (matrix metallopeptidase 9)
- TOR3A (torsin family 3 member A)
- PRSS16 (serine protease 16)
- MOG (myelin oligodendrocyte glycoprotein)
- TLR3 (toll like receptor 3)
- HPGDS (hematopoietic prostaglandin D synthase)
- FN1 (fibronectin 1)
- LGI1 (leucine rich glioma inactivated 1)
- EEF1A1 (eukaryotic translation elongation factor 1 alpha 1)
- UBR5 (ubiquitin protein ligase E3 component n-recognin 5)
- KY (kyphoscoliosis peptidase)
- RETNLB (resistin like beta)
- ERV3-1 (endogenous retrovirus group 3 member 1, envelope)
- ERVFRD-1 (endogenous retrovirus group FRD member 1, envelope)
- CD86 (CD86 molecule)
- GSTM3 (glutathione S-transferase mu 3)
- GPT (glutamic--pyruvic transaminase)
- TLR8 (toll like receptor 8)
- CD80 (CD80 molecule)
- CTC1 (CST telomere replication complex component 1)
- ICAM1 (intercellular adhesion molecule 1)
- MYD88 (MYD88 innate immune signal transduction adaptor)
- ITGAM (integrin subunit alpha M)
- TXN (thioredoxin)
- TLR9 (toll like receptor 9)
- RDX (radixin)
- CCL11 (C-C motif chemokine ligand 11)
- TAC4 (tachykinin precursor 4)
- EEF1A2 (eukaryotic translation elongation factor 1 alpha 2)
- PNMA2 (PNMA family member 2)
- GFAP (glial fibrillary acidic protein)
- CCDC85A (coiled-coil domain containing 85A)
- BCAP29 (B cell receptor associated protein 29)
- IL1A (interleukin 1 alpha)
- TLR7 (toll like receptor 7)
- CHIA (chitinase acidic)
- TBL1X (transducin beta like 1 X-linked)
- CXCL8 (C-X-C motif chemokine ligand 8)
- EZR (ezrin)
- MYORG (myogenesis regulating glycosidase)
- CCL5 (C-C motif chemokine ligand 5)
- SDF4 (stromal cell derived factor 4)
- MIF (macrophage migration inhibitory factor)
- PSAP (prosaposin)
- TSPO (translocator protein)
- CTSF (cathepsin F)
- LAP3 (leucine aminopeptidase 3)
- CTSB (cathepsin B)
- IL9 (interleukin 9)
- MBP (myelin basic protein)
- ENO4 (enolase 4)
- RTP1 (receptor transporter protein 1)
- CD68 (CD68 molecule)
- THBS3 (thrombospondin 3)
- IL33 (interleukin 33)
- IL18 (interleukin 18)
- CBS (cystathionine beta-synthase)
- CCL3 (C-C motif chemokine ligand 3)
- GSTM1 (glutathione S-transferase mu 1)
- LMLN (leishmanolysin like peptidase)
- IZUMO1 (izumo sperm-oocyte fusion 1)
- SCN2A (sodium voltage-gated channel alpha subunit 2)
- CIRSR (corepressor of RBPJ and splicing regulator)
- SLC44A1 (solute carrier family 44 member 1)
- RCN1 (reticulocalbin 1)
- GOT2 (glutamic-oxaloacetic transaminase 2)
- CD40 (CD40 molecule)
- TLR5 (toll like receptor 5)
- IFNA1 (interferon alpha 1)
- HSPB6 (heat shock protein family B (small) member 6)
- CSF2 (colony stimulating factor 2)
- SCN1B (sodium voltage-gated channel beta subunit 1)
- DPYSL5 (dihydropyrimidinase like 5)
- BIN1 (bridging integrator 1)
- STXBP1 (syntaxin binding protein 1)
- ENO2 (enolase 2)
- NOS2 (nitric oxide synthase 2)
- SLAMF9 (SLAM family member 9)
- PRSS3 (serine protease 3)
- GAPDH (glyceraldehyde-3-phosphate dehydrogenase)
- GABRG2 (gamma-aminobutyric acid type A receptor subunit gamma2)
